Phenotype: normal telomere 3' overhang length during vegetative growth
Species: Schizosaccharomyces pombe
Database: PomBase single-locus phenotype annotations
Description: A physical cellular phenotype observed in the vegetative growth phase of the life cycle in which the length of the single-stranded telomeric 3' overhang is normal (i.e. indistinguishable from wild type).
Identifier: FYPO:0005445
Parent terms: is a normal subcellular component during vegetative growth; part of normal telomere structure during vegetative growth

Genes whose perturbation gives this phenotype (1):
- ssb1 (DNA replication factor A subunit Ssb1): rad11-D223Y (amino_acid_mutation, Not assayed or wild type, gel electrophoresis) PMID:17429064
